Organism: Homo sapiens
Source: Harmonizome dataset GEO Signatures of Differentially Expressed Genes for Diseases
Set type: disease perturbation
Association: gene-disease associations by differential expression of gene following disease perturbation
Measurement: gene expression by microarray

Increased expression (300):
ALG2 MRPL4 ALX3 ZP3 HOXB3 INPPL1 PPT2 SLC10A3 PRDX1 ACY1 PRKCG POLRMT MAFG ADH4 ZBTB37 SPINK4 CALCR MAD2L1BP IFRD2 HOXB6 VMA12 DDX47 HAS3 CORO2B MYH2
GATA6 VAMP1 RCE1 GART CALCB MESD CAMLG AGAP2 CFL1 ITGB3 ACADVL KRT4 KCNA6 PRKAB1 TUBA8 AP1M1 MC1R PDE1A PTK2 AQR SLC16A6 DDX27 HCLS1 COQ4 ACOT8
EGR1 ICA1 HTR3A TIMM10 CIC SIX4 SCAMP3 RGS19 MYBBP1A C5AR1 ITGAM ATF3 SDHAF1 C1QBP FOXD4 PRKAR1B LRRC8A FAM3D PIGT TBX2 OR6A2 IBSP DNAJB8 SMARCD1 NUMA1
SFTPB RAB23 ALAS1 FDXR GMCL1 PRPF19 DNAJB1 HPS1 KCNK4 AADAC MSH6 EPAS1 ZFP92 PSCA PRPSAP1 ITIH5 KCNJ1 PDLIM7 SMARCB1 TSHB XCR1 JMJD6 BCAS2 PKP1 KRT12
ADAR GNPDA1 MRPL37 RSU1 LAMA3 FGA TSR1 TIMM23 ZXDB ABT1 ATG5 ZNF239 ATP6V0C PRG2 CCR6 SAT1 MMS19 SMYD5 CLN3 SEMA7A SLC25A11 UTP3 PPP6R3 B4GALT1 LAMB3
POLM KIF5C GML FRAT2 MAPKBP1 HSD17B3 IFNG IL18 KLHL1 SUGP2 KLF1 EFNA2 LEFTY1 ANGPT1 LITAF EDN1 DRC5 F2RL2 MRRF UNCX ZNRF1 FAM20C SPDEF HAND1 PLA2G1B
POLR2H ADISSP POLR2A PSMC5 MAML1 ADORA2B FOXD3 TMEM150A SLC25A3 HSP90AA1 POT1 SEMA4B PARD6A PAK3 BAG6 SYT2 CRYGA SOAT2 NMUR1 ZSWIM7 PCSK6 TAC3 PNLIPRP1 ATP4A USF1
MLLT1 ARHGDIB HADH POLR1H TRAPPC3 PLXNA3 RHOD SPINT2 PDE1B TBC1D22A KRTAP3-3 H2BC17 MBL2 NOP2 MAP3K11 SLC7A9 HOMER1 DOK1 AKAP1 CHRNA6 ENTPD6 SRPRB TP53 ATP5MC2 OPN1SW
SLC6A8 RAB3IP SLC22A13 TIAM1 AVIL RAD51AP1 MYO10 ASH2L AGRP ADRM1 RFX1 PGK2 EYA1 SNX27 MRPL50 KCND1 HOMER3 HR TRAF3 HSF1 UBFD1 LMNA HGFAC IFITM3 HOXD10
PID1 ZBTB12 BMP1 SNX5 TLN1 CPSF4 SLC7A7 ZCCHC3 KRT77 STC1 TMPRSS2 CIDEB GDNF MOCOS PSMB5 SPIB USP25 CYP1A1 PITX3 FGF10 HELB SLC6A18 TFAP2C CD86 UTF1
ERCC4 DYRK1B HTR7 OR13J1 HSPA1L DCC ADAM7 SLPI PHLPP1 FH LIMA1 PDIA3 KCNJ3 GNL3 CSTF1 RNF10 RIT2 HSP90AB1 KLF13 SLFN12L COQ5 CCND3 MSX1 TFB2M RAB25
SLC29A2 UFM1 TMEM169 MAP3K6 MAX CYP8B1 MTHFD2 GALNT2 SAMD4B FOXM1 PLIN2 SMAP2 TMED1 CD63 MFNG MEF2B GNB1 PWP1 PRG3 GUCA2B RGS14 SDSL SAC3D1 ASNS RIOX2

Decreased expression (300):
MYORG, TSC2, MDFI, SLC25A45, HMGCR, NPC2, HSD17B12, FERMT3, TSC1, CPD, RDH11, ARPC1A, STT3A, GBA1, FDFT1, BTN1A1, MAP3K2, GPAT4, CSF1, TUFT1, SBDS, SEBOX, NPHP1, SQLE, DESI1,
BNIP1, SSTR3, LDLR, TUBA1A, SCMH1, METTL8, CD320, MAP2K7, MGAT1, NOTCH3, ADD1, NLRX1, RAP1GDS1, DTX1, SFT2D1, CNTFR, SLC27A4, KCNS1, DEGS1, OSTF1, ADRA1A, H3C3, IDI1, COL4A1, ROPN1L,
GJA4, FGFR2, DUSP2, CYP51A1, ELOVL6, EPB41L2, OGN, SLC31A1, LMO4, TRAF2, UGP2, MAEA, TBC1D20, SLC15A2, SLC25A47, PEA15, TACR2, ABI1, ERG28, ZNF561, ELOVL1, MRM3, TOR3A, CORT, RGL2,
VRK3, VAV1, SPTLC2, GPD2, NPY, TBC1D14, CNGA2, STRN3, TM7SF2, SCD, ETHE1, SATB1, FADS1, FADD, MFGE8, KCNQ1, RBM22, RDH16, DHRSX, CLPTM1L, ARL3, CDK5RAP3, ZNHIT1, GLTP, MCOLN1,
REEP6, KRTCAP2, ECHS1, CRTAM, RFX2, SEC16A, RCN3, GUCY2C, RBCK1, ARHGEF25, KIF1C, PRX, CDK18, CTDSP2, CRTAP, SEPTIN2, SNX13, ENAH, PNKD, HIGD1A, REXO2, ACLY, SAR1A, POLD4, LAMP1,
SPEG, PIGQ, ETV4, ZNF574, SELPLG, TIPARP, MYL12A, GLOD4, MEA1, CUTA, PTDSS1, SERF2, APBB1, CSRP3, PKDCC, CARHSP1, RNF5, ARFGAP3, CALHM5, LSS, ALDOC, ODC1, GFI1, MID1IP1, TJP1,
GCAT, KIAA1191, FGF1, COX4I1, NSDHL, RIPOR2, LY6D, PIP4K2A, PDE6D, CLCA1, NIT1, IRS1, BCL2L2, HOXD8, NAP1L4, ADCY4, TERF2IP, KIAA0319L, KLF3, ARPP19, RTL6, HIP1R, FEM1A, ALDH7A1, MLEC,
CD28, PCYT2, ST8SIA5, ERGIC3, SLC35E4, MVD, HTR4, GNAQ, CTNNA1, ALDH3A1, RP9, TUT7, GFPT2, VPS26B, PHC2, GDAP2, RPL3, ZNF385A, PARP16, MAL, SMO, RO60, TMEM134, DPCD, SOX17,
FBXL15, CLDN4, BRK1, P4HA2, ASL, MTNR1A, LALBA, RNPEPL1, UBE2H, IL18BP, AMZ2, TGFA, MEN1, GNPAT, PHF1, ARHGAP21, HACD3, MYL9, GRIN2C, MAPK8IP1, SRCAP, POU2AF1, LDB3, TCN2, SEMA6C,
KDR, PPP2R5D, HLA-G, LY6E, GNE, CYB561, NFU1, STT3B, MAFB, HOXA2, COL2A1, ATP6V0E2, GCSH, YIF1A, KRT84, ST6GAL1, ARNT, GSS, COPS9, MPRIP, LPCAT3, HMGCS1, VLDLR, DSTN, DCUN1D2,
DENND5A, CD9, ABCB10, RPL7, POMGNT1, NAP1L2, PTPN23, SCARB1, CCL2, PAFAH2, STX2, FUT1, PPP1R12C, GOLGA7, GFAP, ANKH, SIRT2, ZDHHC9, MYADM, DMKN, SPNS1, CNN3, EXOSC5, NDUFB7, RAC1,
RAB2A, ABCD4, GUK1, COMMD5, MRPS12, CD93, CFAP68, PDYN, PCLO, KPNA4, GNAI1, EFL1, PIK3R6, SVIL, GRIK5, SNX9, AMACR, SMPD1, CDK11A, DLX1, UQCRC2, PTDSS2, NTMT1, BLMH, DQX1

Set: Peripheral motor neuropathy_Sciatic Nerve_GSE1947
Study: GSE1947
Link: http://www.ncbi.nlm.nih.gov/geo/query/acc.cgi?acc=GSE1947
